Organism: Caenorhabditis elegans
Source: WormEnrichr library GO Biological Process AutoRIF
Set type: genes linked to the term through PubMed papers that mention both

Genes (46):
aak-2 acs-22 aex-2 aex-3 aex-4 aex-5 aex-6 daf-2 dlk-1 dpy-10 dpy-2 dpy-7 dsl-1 egl-8 elo-2 F46C5.9 flp-13 flp-24 flp-7 flr-1 flr-4 frh-1 gon-2 gtl-1 hog-1
itr-1 kqt-3 lag-2 lgg-1 lin-12 mev-1 myo-1 nlp-8 osm-11 osm-7 pbo-1 rab-3 rbf-1 rep-1 rho-1 rrf-3 snf-11 tat-2 unc-3 unc-54 vha-6

Gene set: regulation of defecation (GO:2000292)
